Organism: Homo sapiens
Source: ChEA3 tissue library, skin
Content: genes co-expressed with the factor in samples of this tissue

Co-expressed genes (300):
ELMO3, CNKSR1, SLC38A5, CBLC, S100A14, SFN, ARTN, ARRDC1, GJB3, CARD10, EFNB1, KRT5, SERINC2, MST1R, MDFI, PLEK2, SH3BP1, GNA15, MISP, STXBP2, PACSIN3, S100A16, CITED4, ADAM8, RPS6KA1,
PRRG2, SACK1H, CAPN1, SSH3, ST14, ARHGEF16, RTKN, LSR, CD1D, KDF1, TMEM102, ZBED2, FGFBP1, SPINT2, CDH3, WNT7A, CYP27B1, ITGB4, PDLIM1, PROSER2, RHOD, SEMA3F, LAD1, MROH6, GALE,
ADAM15, ZNF296, IRX4, GREP1, C1orf116, PORCN, PLCH2, SH2D5, SPINT1, UGT1A6, PRKCZ, MICALL1, RPS6KA4, EPS8L2, ZNF385A, KRTCAP3, NAPRT, BAK1, FBXO2, BAIAP2L1, PKP3, RASSF7, TNFSF9, DDR1, TUBA4A,
C19orf33, TBC1D2, SDC1, SRMS, CTB-60B18.23, TMBIM1, NHERF1, GJB5, NHSL3, FPGS, GALNT18, AJUBA, DEF6, COL17A1, BNC1, FSCN1, KRT8, ALDH4A1, ANXA8, TNS4, ENTPD2, SLC4A11, PPDPF, S100A10, KRT17,
REEP4, ZNF598, IRF6, HES2, DDIT4, DUSP7, TRIB3, TGM4, TMEM61, LIMK2, PCSK9, LAMB3, SERPINF2, TMEM238, TSPAN1, EFHD2, ESRRA, RTN4R, SYNGR2, TMEM139, GIPC1, OVOL2, FERMT1, MAPKAPK3, ARL4D,
HOXC13, KLF16, SLC7A5, PRICKLE3, TICAM1, PPP1R14B, NTF4, LIPG, TSTD1, MVD, AMN, HMCES, CKMT1A, ESRP2, ANXA3, FSTL3, AREG, SLC16A13, CYB5R1, PHLDA2, CD164L2, PAK6, DHDH, XDH, CEP170B,
RNF167, WNT7B, TTLL12, TMEM40, KCTD11, PPP1R13L, EPN3, CES2, RBCK1, ITGA3, COL4A6, TACSTD2, OCIAD2, GJB4, MYC, LRRC8A, F12, KRT14, LGALS9B, JUP, DVL1, FXYD3, HOMER3, PDLIM4, CCNO,
DTX2, TNK1, CYP1A1, CDCP1, BAIAP2, RNF126, FGF11, PTK6, TBL3, ERF, CGB7, MVK, SLC2A9, B3GNT3, GPR87, SLC25A39, ANXA8L1, FLII, HSD17B8, CKMT1B, EPHA2, CLTB, INAVA, SEMA4B, IL1A,
HAS3, KIAA0040, GSTP1, BCL2L1, CLMB, MINK1, PITPNM3, TRABD, AGRN, MARK2, TMEM265, ATP13A2, AHCY, TRAF4, LPAR5, SLC3A2, S100A2, TMEM63B, FTSJ1, CRB3, CLSTN1, CLDN7, KREMEN2, PLEKHG3, YDJC,
CARD11, ZMYND19, VAV2, MRPL4, OPLAH, PRDX5, KLK4, P2RY2, ARHGEF5, F2RL1, RP11-763B22.3, DOK7, PTHLH, SREBF1, JAG2, RP11-456N14.6, BIK, MBD1, MAP7D1, AAMP, PLCD3, TMEM141, PKP2, TAX1BP3, TINAGL1,
ARF5, SLC33A2, UPK3B, PTGES2, MID1IP1, PRSS21, CRYBB3, TJP2, HOXC12, PWWP2B, PRKD2, AP1M2, GADD45A, LLGL2, GUK1, JPT1, NECTIN1, CXCL16, ITPKC, TRAF7, ACSS2, WNT10A, CTB-60B18.22, DHCR7, RNPEP,
INPP5D, BCR, MFN2, IZUMO4, EFNA1, EI24, TSEN34, BCAM, MMP28, HRAS, GALNT14, PLXNA2, IL4R, APH1A, TAGLN2, RALY, DOHH, PHLDA3, GNB2, INO80B-WBP1, VASP, CLUH, RCE1, ARPC5L, ZBTB45P2

Transcription factor: SOX15 (SRY-box transcription factor 15)
